heparan sulfate proteoglycan binding (GO:0043395)
Homo sapiens, miEAA, GO Annotations indirect mature

microRNAs (160):
hsa-miR-6829-3p, hsa-miR-4735-3p, hsa-miR-513c-5p, hsa-miR-548t-5p, hsa-miR-93-5p, hsa-miR-539-5p, hsa-miR-3130-3p, hsa-miR-4441, hsa-miR-26b-5p, hsa-miR-4758-3p, hsa-miR-432-3p, hsa-miR-500b-3p, hsa-miR-4714-3p, hsa-miR-6791-3p, hsa-miR-4465, hsa-miR-146a-5p, hsa-miR-6738-3p, hsa-miR-196a-3p, hsa-miR-6744-5p, hsa-miR-29a-3p, hsa-miR-1908-5p, hsa-miR-371a-5p, hsa-miR-519d-3p, hsa-miR-526b-3p, hsa-miR-4468,
hsa-miR-4709-3p, hsa-miR-3185, hsa-miR-6747-3p, hsa-miR-155-5p, hsa-miR-4804-3p, hsa-miR-199a-3p, hsa-miR-548z, hsa-miR-6756-5p, hsa-miR-21-5p, hsa-miR-3121-5p, hsa-miR-548c-3p, hsa-miR-520e-3p, hsa-miR-548az-5p, hsa-miR-1255a, hsa-miR-514b-5p, hsa-miR-17-5p, hsa-miR-6132, hsa-miR-302e, hsa-miR-6511b-5p, hsa-miR-1304-3p, hsa-let-7b-5p, hsa-miR-30a-5p, hsa-miR-4323, hsa-miR-4279, hsa-miR-6838-5p,
hsa-miR-4695-3p, hsa-miR-20a-5p, hsa-miR-496, hsa-miR-335-5p, hsa-miR-548bb-3p, hsa-miR-649, hsa-miR-195-5p, hsa-miR-4694-5p, hsa-miR-548x-5p, hsa-miR-216a-5p, hsa-miR-544a, hsa-miR-372-5p, hsa-miR-4483, hsa-miR-4645-3p, hsa-miR-377-3p, hsa-miR-545-3p, hsa-miR-3919, hsa-miR-26a-5p, hsa-miR-9-5p, hsa-miR-548d-3p, hsa-miR-106b-5p, hsa-miR-4772-3p, hsa-miR-520c-3p, hsa-miR-302d-3p, hsa-miR-1247-3p,
hsa-miR-6727-3p, hsa-miR-15a-5p, hsa-miR-616-5p, hsa-miR-520b-3p, hsa-miR-433-3p, hsa-miR-767-5p, hsa-miR-107, hsa-miR-1909-3p, hsa-miR-6754-5p, hsa-miR-103a-3p, hsa-miR-4506, hsa-miR-6766-5p, hsa-miR-199a-5p, hsa-miR-424-5p, hsa-miR-548f-5p, hsa-miR-6836-5p, hsa-miR-302b-3p, hsa-miR-100-3p, hsa-miR-106a-5p, hsa-miR-6736-3p, hsa-miR-338-5p, hsa-miR-660-3p, hsa-miR-548h-3p, hsa-miR-636, hsa-miR-520d-3p,
hsa-miR-18a-5p, hsa-miR-4722-3p, hsa-miR-381-3p, hsa-miR-5001-3p, hsa-miR-6778-3p, hsa-miR-4740-3p, hsa-miR-580-3p, hsa-miR-373-3p, hsa-miR-1255b-5p, hsa-miR-18b-5p, hsa-miR-520a-3p, hsa-miR-6885-3p, hsa-miR-373-5p, hsa-miR-302a-3p, hsa-miR-205-5p, hsa-miR-548aj-5p, hsa-miR-539-3p, hsa-miR-302c-3p, hsa-miR-1976, hsa-miR-363-5p, hsa-miR-548aw, hsa-miR-20b-5p, hsa-miR-144-3p, hsa-miR-6811-5p, hsa-miR-1-3p,
hsa-miR-873-5p, hsa-miR-23a-3p, hsa-miR-16-5p, hsa-miR-6722-3p, hsa-miR-4720-3p, hsa-miR-6890-3p, hsa-miR-19b-3p, hsa-miR-1468-3p, hsa-miR-5680, hsa-miR-148b-3p, hsa-miR-5004-3p, hsa-miR-1293, hsa-miR-6836-3p, hsa-miR-548g-5p, hsa-miR-6513-3p, hsa-miR-19a-3p, hsa-miR-1297, hsa-miR-138-5p, hsa-miR-15b-5p, hsa-miR-218-5p, hsa-miR-8077, hsa-miR-891b, hsa-miR-6787-3p, hsa-miR-520f-3p, hsa-miR-497-5p,
hsa-miR-6745, hsa-miR-8062, hsa-miR-4270, hsa-miR-487a-3p, hsa-miR-548n, hsa-miR-372-3p, hsa-miR-4632-3p, hsa-miR-548ac, hsa-miR-4793-3p, hsa-miR-371b-5p
